Relations of Saccharomyces cerevisiae RBL2 in curated interaction databases, through Pathway Commons

RBL2 interacts with ART5 (IntAct) [PMID 17559233]; ATG13 (IntAct) [PMID 17559233]; CDC25 (IntAct) [PMID 17559233]; CDH1 (IntAct) [PMID 17559233]; HLR1 (IntAct) [PMID 17559233]; LRE1 (IntAct) [PMID 17559233]; LSP1 (IntAct) [PMID 17559233]; MAF1 (IntAct) [PMID 17559233]; MCM10 (IntAct) [PMID 17559233]; MHP1 (IntAct) [PMID 17559233]; MKS1 (IntAct) [PMID 17559233]; NAB2 (BioGRID) [PMID 19840948]; NPR1 (IntAct) [PMID 17559233]; PEF1 (IntAct) [PMID 17559233]; PTK1 (IntAct) [PMID 17559233]; PTK2 (IntAct) [PMID 17559233]; RAI1 (IntAct) [PMID 17559233]; RCN2 (IntAct) [PMID 17559233]; ROD1 (IntAct) [PMID 17559233]; RPS3 (IntAct) [PMID 17559233]; SAP1 (IntAct) [PMID 17559233]; SLF1 (BioGRID) [PMID 22271760]; SLX4 (IntAct) [PMID 17559233]; SND1 (IntAct) [PMID 17559233]; SNT1 (IntAct) [PMID 17559233].
RBL2 interacts with SSA1 (IntAct) [PMID 17559233]; SSA2 (IntAct) [PMID 17559233]; SYT1 (IntAct) [PMID 17559233]; UTP6 (IntAct) [PMID 17559233]; VPS54 (IntAct) [PMID 9914379]; XBP1 (IntAct) [PMID 17559233].